Disease: Infection in children
Species: Homo sapiens
Database: DisGeNET, all sources
UMLS: C3826128
Class: Disease or Syndrome

Score below 0.1, mostly text-mined (29):
MBL2, ANPEP, CHIT1, CRP, ACE, DMBT1, IFNG, IFNGR1, IL2, IL4, IL6, CXCL8, IL18, MMP9, MSMB, MST1, PAEP, PTEN, S100A8, TLR4, TNF, NAAA, TMPRSS13, ATAD1, TSLP,
LMLN, IFNL3, PRSS57, MIR204
